Organism: Mus musculus
Source: MSigDB 2026.2.Mm, GO cellular component

Members (327):
Syt11 Slc22a2 Kirrel3 Stxbp5 Vdac1 Atp6v1d Kcnk9 Mylk2 Drd2 Sphk1 Uchl5 Psmc1 Atr Rab3c Slc30a3 Myh9 Gabbr1 Syt7 Anp32e Syt13 Slc5a7 Psmd11 Borcs5 Ston1 Cltc
Gabra2 Cadm1 Gria1 Psmd12 Grin2b Wfs1 Pi4k2a Ap2b1 Clta Sytl4 Adrm1b Sytl1 Ppt1 Ston2 Syngr4 Vti1a Rab27a Atp6v0d1 Atp2b1 Atm Stx7 Unc13d Rabac1 Adrm1 Mme
Syt12 Kif3c Amph Syt9 Calm1 Atp8a1 Syt5 Sv2c Syt2 Septin6 Rogdi Stx3 Mctp1 Aqp2 Atp6v1e1 Slc10a4 Sytl3 Akap7 Stx12 Atg9a Septin4 Rab14 Slc2a8 Syp Mal2
Rab3a Prrt2 Atp6ap2 Slc32a1 Slc17a6 Syt8 Tprg1l Apc Iqsec1 Tmed9 Atp6v1a Slc40a1 Rab7 Slc2a3 Atp6v0a1 Lamp5 Gpr151 Cttnbp2 Syt10 Lamp1 Picalm Sh3gl2 Syngr1 Dnm1 Ap2a2
Vamp1 Sypl2 Cdk16 Oprk1 Th Vps33b Slc18a1 Ndel1 Sv2b Psmc3 Snapin Ngf Clcn3 Dpysl3 Rab4a Shh Slc17a7 Stx1a Psen2 Dlg2 Rab5b Slc9b2 Ppfia2 Ntf3 Aph1a
Adam10 Tor1a Bin1 Kif1b Ddc Vti1b Gad2 Oprd1 Cltb Syndig1 Scamp1 Erc1 Nsf Igf1 Sv2a Pde4b Kcnc4 Bsn Mtmr2 Calcrl Atp6ap1 Slc4a8 Syt4 Unc13c Otof
Tafa4 Psmd3 Grin1 Psmd2 Septin8 Rab11a Ap2m1 Anxa5 Slc6a2 Doc2b Disc1 Unc13b Slc18a2 Prkn Rab3b Septin5 Znrf1 Tmem230 Exoc4 Sytl5 Slc35g2 Gnb2 Ntf5 Stx6 Ap1b1
Syngr2 Atp6v1c1 Entpd1 Psmc4 Syt1 Calm3 Sec22b Atp6v1b2 Psmd14 Penk Dbi Rab27b Psmd8 Doc2a Psmc6 Ap3s2 Psmd7 Bcl2l1 Gnao1 Madd Bloc1s6 Synpr Btbd8 Cyp19a1 Calm2
Phaf1 Nkd2 Dmd Cops5 Syt6 Napa Mff Ptpn5 Atp6v1h Sema4c Trpm7 Rab5c Rab5a Ap2a1 Syt3 Rab10 Mt3 Cplx3 Atp6v1g1 Myo5a Ap2s1 Rph3a Vdac3 Slc6a17 Hspa8
Snap91 Scamp5 Psmd1 Lrrk2 Dnmbp Psen1 Pick1 Rab6a Psmc2 Phf24 Myh10 Sypl1 Psmc5 Gria2 Abcc8 Snap29 Ncstn Rab11b Sh3glb1 Pdyn Dnm1l Park7 Dlg4 Slc17a5 Rab26
Ptprs Slc17a8 Cops4 Slc6a7 Stx16 Bace1 Cln3 Grin2a Arpc2 Snca Syn2 Rac1 Syngr3 Ica1 Vamp2 Atp6v0c Slc35d3 Brsk1 Bdnf Dlg1 Atp6ap1l Atp6v1b1 Atp6v1g2 Ube3a Gipc1
Mctp2 Rnf112 Prrt1 Ap3m2 Syt15 Snap25 Dmxl2 Wdr7 Septin1 Vps45 Kif1a Hap1 Slc18b1 Unc13a Sptbn2 Slc35f1 Npy1r Rab4b Slc18a3 Vdac2 App Psmd6 Atp6v1g3 Psmd13 Sytl2
Ap3s1 Atp6v0e2 Rab2a Gng7 Marcksl1 Rab35 Slc6a9 Trappc4 Tmem163 Cbarp Atp6v0a4 Dgki Vamp3 Sgta Dtnbp1 Atp6v1f Htr7 Pebp1 Syn3 Trim9 Dnajc5 Svop Syt17 Syn1 Lgi3
Rab3d Ptprn2

Set: GOCC_EXOCYTIC_VESICLE
exocytic vesicle
Exact source: GO:0070382
